Gene list: MP_INCREASED_INTERLEUKIN_1_BETA_SECRETION
Species: Mus musculus
Database: MSigDB 2026.2.Mm, Mammalian Phenotype Ontology
Description: increase in the production or release of an interleukin-1 subtype that is synthesized as an inactive membrane-bound pro-protein on monocytes, macrophages and other cells; proteolytic processing of the precursor form by caspase 1 results in release of the active form of interleukin-1beta from the membrane
Exact source: MP:0008657

Members (48):
Socs2, Nlrp3, Nod2, Tlr5, Drd2, Il19, Nucb2, Cd44, Il17b, Clec4n, Blk, Mapkapk2, Muc2, Dpp3, Mefv, Ddx46, Sstr4, Ptgdr, Bpifa1, Gfi1, Pink1, Grn, Nlrx1, Slc37a2, Tnfaip8l2,
Pcsk1, Mir146, Dusp1, Abcg1, Yod1, Mbtps1, Spink7, Serpinb1a, Cd300lf, B3gnt2, Mus81, Map4k1, Mmp7, Tnfaip8, Zc3h12a, Atg16l1, Casp12, Gnai2, Pi4ka, Tax1bp1, Usp13, Vsig4, Pik3cg
